# glutathione disulfide oxidoreductase activity

Organism: Homo sapiens
Source: miEAA, miRPathDB GO Molecular function mature

microRNAs (1):
hsa-miR-203a-3p
